# STH1 (RSC chromatin remodeling complex ATPase subunit STH1)

Organism: Saccharomyces cerevisiae
Source: TFLink, small- and large-scale evidence

Targets (109):
- TY1B-NL1
- IDH1 (isocitrate dehydrogenase (NAD(+)) IDH1)
- ENA1 (Na(+)/Li(+)-exporting P-type ATPase ENA1)
- MLP1 (Mlp1p)
- RSM10 (mitochondrial 37S ribosomal protein uS10m RSM10)
- ARG80 (Arg80p)
- ARA2 (D-arabinose 1-dehydrogenase (NAD(P)(+)) ARA2)
- TIM10 (protein transporter TIM10)
- MNN4 (Mnn4p)
- TY1B-GR3
- PTP3 (tyrosine protein phosphatase PTP3)
- GPP1 (glycerol-1-phosphatase GPP1)
- PSR2 (putative phosphatase)
- YRF1-6 (Y' element ATP-dependent helicase protein 1 copy 6)
- CTR1 (high-affinity Cu transporter CTR1)
- PUP1 (proteasome core particle subunit beta 2)
- RPL40B (ubiquitin-60S ribosomal protein eL40 RPL40B fusion protein)
- TY2B-DR1
- MOT3 (Mot3p)
- UBA2 (E1 ubiquitin-activating protein UBA2)
- NPR3 (Npr3p)
- EST3 (telomerase subunit EST3)
- LYS14 (Lys14p)
- EFT1 (elongation factor 2)
- ATG19 (Atg19p)
- FAR3 (Far3p)
- POR1 (porin POR1)
- GPD2 (glycerol-3-phosphate dehydrogenase (NAD(+)) GPD2)
- TY1B-MR2
- PMT7 (putative dolichyl-phosphate-mannose--protein mannosyltransferase)
- TYW3 (tRNA methyltransferase TYW3)
- FYV6 (Fyv6p)
- MRPL16 (mitochondrial 54S ribosomal protein uL16m MRPL16)
- MET3 (sulfate adenylyltransferase)
- ALD6 (aldehyde dehydrogenase (NADP(+)) ALD6)
- EAR1 (Ear1p)
- TY2A-DR1
- ISU1 (iron-binding protein ISU1)
- DDR2 (Ddr2p)
- YET3 (Yet3p)
- SLU7 (mRNA splicing protein SLU7)
- TUP1 (chromatin-silencing transcriptional regulator TUP1)
- ADH1 (alcohol dehydrogenase ADH1)
- TY1A-NL1
- BDF2 (Bdf2p)
- TY1A-GR3
- SVP26 (Svp26p)
- PAC10 (tubulin-binding prefolding complex subunit PAC10)
- PLB3 (lysophospholipase)
- UBP10 (ubiquitin-specific protease UBP10)
- CAF40 (CCR4-NOT core subunit CAF40)
- MAM3 (Mam3p)
- MNL2 (putative mannosidase MNL2)
- YME2 (Yme2p)
- MRPL11 (mitochondrial 54S ribosomal protein uL10m MRPL11)
- CCT6 (chaperonin-containing T-complex subunit CCT6)
- VMA6 (H(+)-transporting V0 sector ATPase subunit d)
- HHT1 (histone H3)
- RPL6B (60S ribosomal protein eL6 RPL6B)
- GIP3 (protein phosphatase regulator GIP3)
- SPO74 (Spo74p)
- NTH1 (alpha,alpha-trehalase NTH1)
- VPH2 (Vph2p)
- HXT6 (hexose transporter HXT6)
- MRPL10 (mitochondrial 54S ribosomal protein uL15m MRPL10)
- DCD1 (deoxycytidine monophosphate deaminase)
- SBA1 (Hsp90 cochaperone SBA1)
- HTZ1 (histone H2AZ)
- BUD27 (prefoldin-like protein)
- CTR2 (low-affinity Cu transporter)
- TY1A-MR2
- PHM7 (Phm7p)
- MTC6 (Mtc6p)
- BIO2 (biotin synthase)
- TY1A-NL2
- PDS5 (sister chromatid cohesion factor PDS5)
- POM34 (Pom34p)
- HEK2 (Hek2p)
- RGI2 (Rgi2p)
- NCE103 (carbonate dehydratase NCE103)
- PET123 (mitochondrial 37S ribosomal protein mS26 PET123)
- HHF1 (histone H4)
- BUD9 (Bud9p)
- TIF4631 (translation initiation factor eIF4G)
- CYB5 (Cyb5p)
- SPO12 (Spo12p)
- KRE33 (ribosome biosynthesis protein KRE33)
- TIR3 (Tir3p)
- SSM4 (E3 ubiquitin-protein ligase SSM4)
- HXT1 (hexose transporter HXT1)
- URA7 (CTP synthase URA7)
- TEN1 (Ten1p)
- SUA5 (threonylcarbamoyladenylate synthase)
- HOT1 (Hot1p)
- RIB1 (GTP cyclohydrolase II)
- MRS3 (Fe(2+) transporter)
- EPL1 (Epl1p)
- CSM1 (Csm1p)
- ATO3 (putative ammonium permease ATO3)
- SKN7 (kinase-regulated stress-responsive transcription factor SKN7)
- PDR11 (ATP-binding cassette multidrug transporter PDR11)
- ACK1 (Ack1p)
- SAT4 (serine/threonine protein kinase SAT4)
- SND1 (Snd1p)
- CTT1 (catalase T)
- PRM4 (pheromone-regulated protein PRM4)
- YRB1 (Ran GTPase-binding protein YRB1)
- TY1B-NL2
- INH1 (ATPase inhibitor)
